# Cell-Cell communication

Organism: Homo sapiens
Source: Harmonizome dataset Reactome Pathways 2024
Set type: pathway
Association: protein-pathway associations from curated pathways
Measurement: association by literature curation

Genes (154):
SFTPA1, CDH1, CLDN23, CDH11, CLDN12, ARHGEF6, PARVB, KRT5, KIRREL2, ILK, CDH3, FYB1, AGO1, CLDN3, SKAP2, CDH12, FOXF1, FLNC, CD47, ACTN3, CLDN9, TNRC6A, CDH13, FLNA, KIRREL3,
SFTPD, PIK3R2, WASL, PTPN6, SIRPB1, CD2AP, CLDN18, PIK3R1, CASK, CLDN4, RSU1, PARD6B, NECTIN3, DST, ACTG1, ZEB2, SIRPA, GRB2, PVR, KRT14, CLDN6, CLDN15, CLDN14, LAMA3, PATJ,
ACTB, ANG, CRB3, LAMC2, NPHS1, CDH9, NPHS2, CDH5, SFTPA2, NECTIN1, CADM2, BHLHE22, TNRC6B, LIMS2, CLDN16, COL17A1, CLDN17, CDH19, CADM3, ITGA6, CDH24, CLDN8, CTNND1, ZC3H12A, CDH17,
NECTIN2, CDH15, ACTN4, CLDN2, PRKCI, ACTN1, PLEC, SDK2, AGO4, CDH4, CTNNB1, SIRPG, TYROBP, FYN, PIK3CA, JUP, CADM1, SDK1, ITGB1, ILF3, FERMT2, CLDN11, ACTN2, F11R, ANGPTL4,
SPTBN1, CDH10, AGO3, HOXC8, PARVA, PARD6A, CD151, ADAM33, AMOT, CDH2, NCK1, NECTIN4, CLDN7, SPTAN1, CLDN5, SRC, AFDN, CDH18, CLDN22, KIRREL1, PTPN11, MOV10, IQGAP1, TNRC6C, PTK2,
NCK2, CTNNA1, ITGB4, CDH6, ADAM19, SNAI1, CDH8, PXN, PIK3CB, CLDN20, PARD6G, PRDM8, LIMS1, TESK1, CDH7, VASP, CLDN19, FBLIM1, SOX10, CLDN10, CLDN1, LAMB3, PALS1, HEYL, AGO2,
PARD3, PTK2B, MAGI2, SP1

Link: https://reactome.org/PathwayBrowser/#/R-HSA-1500931
